AIDS PROGRESSION
Homo sapiens, Enrichr library GWAS Catalog 2025

Set type: genes mapped to variants associated with a trait
Resource: https://www.ebi.ac.uk/gwas

Genes (14):
CCRL2, DGKI, HLA-C, LTB, LTF, MACROH2A1, MCCD1, MICB, NBPF14, PARD3B, POLR1H, RNF39, RPH3AL, TNF
